# Squamous Cell Carcinoma Of Lung

Organism: Homo sapiens
Source: Harmonizome dataset DisGeNET Gene-Disease Associations
Set type: disease
Association: gene-disease associations curated from genetic association studies
Measurement: genetic association by data aggregation from genome-wide association and other genetic association studies

Genes (584):
ABCB1, ABL2, ACKR3, ACVR1C, ADGRF4, ADHFE1, ADRA1A, ADRA2B, AGER, AGTR1, AHSA1, AICDA, AIMP2, AKR1C2, AKT1, ALB, ALDH1A1, ALK, ALKBH5, ANAPC11, ANG, ANGPT1, ANKK1, AP2M1, APOM,
AQP5, ARG2, ARL4C, ARPC5, ATG4D, ATR, ATXN2, AURKA, AURKC, AZIN2, B2M, BABAM1, BAG4, BCHE, BCL11A, BCL2, BCL2L11, BDNF, BECN1, BIRC6, BMI1, BMP2K, BMP4, BRAF, BRCA2,
BRD9, BRF2, BRK1, BRS3, BTBD9, BTN3A3, CA9, CACNA2D3, CARMIL1, CASP3, CASR, CAV1, CBR1, CCAR2, CCK, CCL2, CCL4, CCL4L1, CCL4L2, CCNB2, CCND1, CCNE1, CCR4, CD109, CD14,
CD274, CD44, CDH1, CDK2, CDK4, CDK7, CDKN1A, CDKN1B, CDKN2A, CEACAM3, CEACAM5, CEACAM7, CENPP, CHFR, CHL1, CHRNA3, CHRNA4, CHRNA7, CHRNB4, CHUK, CIZ1, CKAP4, CLDN1, CLDN11, CLDN12,
CLDN3, CLDN5, CLDN7, CLPTM1L, CLU, CNOT6, COBL, COL11A2, COL17A1, COMMD3-BMI1, CORO1C, COX5A, COX8A, CPOX, CREBBP, CRK, CSF1, CSF1R, CSF2, CSF3, CSNK2A1, CSNK2A2, CTLA4, CTNNB1, CTSB,
CXCL17, CXCR4, CXCR6, CYP1A1, CYP1A2, CYP2A6, CYP2E1, CYTL1, DAXX, DBH, DCLK1, DCLK3, DCUN1D4, DDR1, DDR2, DENND2D, DIO3, DLC1, DLK1, DMRT1, DMRT3, DNAH5, DOCK8, DSC3, DSG3,
DUSP1, DUSP6, E2F1, ECT2, EDNRA, EEF2, EGFR, EGLN1, EIF2AK3, EIF4E, EIF4G1, ELAVL2, EML4, ENO1, EP300, EPAS1, EPCAM, EPHA2, EPHA3, EPHA5, EPHB3, EPHX1, ERBB2, ERBB4, ERCC1,
ERVH48-1, ESM1, ESRRA, ETV4, EZH2, F2R, FAM163A, FAP, FBXO45, FBXO5, FBXW7, FGF1, FGF19, FGF3, FGF9, FGFR1, FGFR2, FGFR3, FGFR4, FHIT, FOXA2, FOXL2, FOXM1, FOXO3, FRY,
FSD1, FSD1L, FSTL1, FTO, FUS, FUT1, FXR1, FYN, GAB2, GABPA, GADD45A, GADL1, GAS7, GATA3, GATA4, GATA6, GLI1, GMNN, GOLM1, GPC3, GPHN, GPR42, GPR78, GPR87, GPX2,
GPX6, GRAMD4, GRAP2, GRM8, GRN, GSK3B, GSPT1, GSTM1, GSTM2, GSTP1, GUCY2F, GZMB, H2AC6, H3C1, H3C10, H3C11, H3C12, H3C2, H3C3, H3C4, H3C6, H3C7, H3C8, HBE1, HDAC5,
HHAT, HIC1, HJV, HK2, HLA-A, HLA-B, HLA-C, HLA-DMB, HLA-DQA1, HLA-DQA2, HLTF, HNF1B, HNRNPU, HOPX, HOXA10, HPGDS, HRAS, HSPB1, HYAL3, IDO1, IFIT2, IFNG, IGF1R, IGF2R, IHH,
IL10, IL17A, IL17B, IL17C, IL17D, IL17F, IL23R, IL25, IL33, IL6, INPP4B, IRF1, IRF4, IRF8, IRX1, ITGB4, KCNH1, KEAP1, KIF15, KIF5B, KIT, KL, KMT2B, KMT2D, KMT5A,
KRAS, KRT19, KRT8, KRT81, LCK, LCN2, LCORL, LDHA, LGALS1, LGALS8, LHX6, LIPA, LMO3, LOXL2, LPAR2, LRP5, LRP6, LRRC8D, LRRK2, MAP1LC3A, MAP1LC3B, MAP1LC3C, MAP2K4, MAP2K7, MAP3K15,
MAP3K7, MAP4K3, MAPK1, MAPK14, MAPK3, MAPK8, MAPKAP1, MASP1, MAST4, MBD2, MCL1, MCM2, MCM5, MDM2, ME1, MED12, MEOX1, MET, METTL14, METTL3, MIA2, MIF, MKS1, MLH1, MMD,
MMP14, MMP7, MMP9, MMRN1, MOK, MORF4L1, MORN5, MPO, MRPL41, MRTFA, MS4A3, MSH2, MSR1, MT-ND5, MTDH, MTX1, MUC1, MUC16, MUC22, MUC4, MYBPH, MYC, MYCN, MYDGF, MYH10,
MYLK4, MYO10, MYO18B, NALF1, NAPSA, NCAM1, NCS1, NEB, NEK10, NF1, NFE2L2, NFIX, NFKBIA, NFYC, NGFR, NME1, NME1-NME2, NME2, NOCT, NOTCH1, NPAS3, NR2C2, NSD1, OGG1, OVOL1,
P2RY1, P2RY12, PAEP, PAK1, PARN, PARP1, PAX7, PC, PCNA, PDCD1, PDCD1LG2, PDGFRB, PDIA6, PDPN, PDS5B, PEBP1, PEG10, PGBD1, PIAS3, PIK3CA, PIK3CB, PIK3CD, PIK3CG, PIK3R2, PIWIL1,
PIWIL4, PKD2L1, PKP1, PLAA, PLAU, PLG, PLK1, PLPP4, PODN, POLDIP2, POLR1H, POU3F2, POU4F2, PPBP, PPP6C, PRC1, PRDM5, PRKCI, PRKDC, PROM1, PRPF31, PSG2, PTEN, PTGS2, PTHLH,
PTK2, PTK7, PTPN11, PTPN13, PTPRA, RAD18, RAD51B, RAD52, RALY, RARB, RBMS3, RET, REXO4, RFC4, RGS3, RIOX2, RNF19A, ROS1, RPE65, RPS14, RRM2, S100A10, S100A6, SACK1B, SCGB1A1,
SCGN, SELENOP, SELP, SERPINA1, SERPINB3, SERPINB5, SERPINE1, SERPING1, SFTPB, SGSM3, SH2B3, SHH, SIAH2, SIM1, SIRT1, SKP2, SLC2A1, SLC2A2, SMAD3, SMAD4, SOCS6, SOX17, SOX18, SOX2, SOX4,
SPAG5, SPARC, SPC25, SQLE, SQSTM1, SRPK1, SRPK2, SRSF1, SRSF2, SST, SSTR4, STAT1, STAT3, STK11, STMN1, STPG4, STXBP4, SUMO1, SYT13, TACC3, TBL1XR1, TFAM, TFF3, TGFB1, TGFBI,
TGFBR2, THBS2, THOP1, THRB, TIA1, TIAL1, TIMP1, TK1, TMEM97, TNF, TNFRSF10B, TNFSF10, TNNI3, TNXB, TOP2A, TOP3A, TP53, TP53I3, TP63, TPD52, TPX2, TRA2B, TRIM15, TRIM24, TRIM26,
TRIM58, TTF1, TTN, TUBA1C, TUSC2, TWF1, TYMS, USHBP1, USP17L7, USP4, USP7, UVRAG, VARS2, VDAC3, VEGFA, VIM, WASF2, WIF1, WNK1, WNK3, WNT5A, XAF1, XPC, XRCC1, XRCC3,
YAP1, YWHAZ, ZEB1, ZEB2, ZMAT3, ZNF322, ZNF503, ZNF623, ZSCAN12

Link: https://www.disgenet.org/browser/0/1/0/C0149782
